microRNA set: GLP2R
Species: Homo sapiens
Database: miEAA, NPInter mature

microRNAs (10):
hsa-miR-1181, hsa-miR-1200, hsa-miR-125a-3p, hsa-miR-125b-1-3p, hsa-miR-149-3p, hsa-miR-192-3p, hsa-miR-2117, hsa-miR-2276-3p, hsa-miR-346, hsa-miR-4319
